NR2E3 (nuclear receptor subfamily 2 group E member 3)
Homo sapiens, ChEA3 tissue library, innate immunity

Content: genes co-expressed with the factor in samples of this tissue

Co-expressed genes (300):
C16orf78, TRAJ39, SNRPCP19, RP11-63N3.2, PRAMEF20, RP11-856M7.8, TRAV34, NDUFA3P2, GPR149, RP11-777B9.4, NUTF2P5, OFD1P5Y, SLC25A39P2, RPSAP10, GS1-259H13.7, TRBJ1-1, APOOP5, TRAJ37, SACK1D, TRAV26-2, CRIPTOP6, GOLGA2P6, AC005077.8, AC007790.4, RP11-417N10.5,
AC079305.5, AC018463.4, CTD-2561J22.1, WDR82P1, RP11-1G11.2, TRAT1, CRTAM, ATP5F1CP1, FAM86KP, YY1P1, HERC2P7, NPM1P19, NRBF2P5, RPL26P35, TRBJ1-3, SEPTIN14P8, RP11-571F15.2, VCAM1, RAET1G, RP11-545M17.3, RP11-305B6.1, ZBED2, EPHA6, RP11-618P13.1, RP11-252P18.1,
GAPDHP24, TRAV21, AC024937.6, TAS2R64P, GPR19, AC017083.2, TRBV7-3, TRBJ1-4, AC006042.8, TIGIT, AC092798.2, TRBJ1-2, CTD-2218G20.1, ANO3, BICDL1, GRHL3, BPIFB9P, MED12L, CYP2F1, SEPTIN14P19, TRGV10, RP4-778K6.1, GABRR3, BX255923.2, RPS26P8,
MAP2K4P1, RPL7AP34, RFESD, AC092835.2, HNRNPKP3, RP4-742C19.12, FOXP3, EEF1A1P26, POLR3A, TRGJ1, TRGJ2, TRAJ31, TRBJ1-6, TNFRSF9, RPL23AP24, PSMC1P11, RP11-493L12.6, PRKCQ, RP11-1079J22.1, AC008694.2, MST1L, SPDYE4, APOH, GNG8, RPL4P1,
AC007000.10, NUCLEOLINP1, RP11-69H7.2, RP1-168P16.3, BMS1P8, DUTP6, CTD-2501B8.5, EBLN2, RP11-114H23.3, RPS7P11, NMB, FAM177B, KRABD3, URGCP-MRPS24, SOX15, C3orf49, AC019050.1, ASB2, EXOSC10, APOBEC3G, AAGAB, KLRC1, TMEM70, MEP1B, RP11-317N8.4,
CLPS, ADRB3, FABP5P1, DRC7, SLC9A2, CYP2F2P, SLC7A5P1, NKG7, TTC5, RP3-467N11.2, ARRDC5, CLDND1, GABRR1, MPZL3, GARIN2, DESI2, RP11-646D13.1, SEC24B, TRBC1, TP53AIP1, TBC1D26, TMEM161A, RP11-477G18.1, RP3-348I23.3, CD96,
GPKOW, PRPSAP2, PLPP5, MAB21L2, SUMO4, YWHAQP6, PRKCH, PRSS16, NPM1P17, SNRPEP4, HOXB2, KARS1P3, XAGE5, LAT, RP11-327P2.7, TEX22, ICOS, SPEF2, GPR171, CYCS, WFDC12, FAM86EP, CCDC60, NPM1P6, TPI1P1,
MON1A, ZC4H2, AC013264.1, CNIH1, HNRNPKP1, NUFIP1, SLC5A1, ZNF407, GGACT, FHIP2A, RPL23AP37, SMC1B, PMS2P5, RP11-119H12.1, ZFP3, RP11-621K7.1, SURF4, MIS12, AP000304.12, RAET1K, CEP76, DDX47, SDHAP2, KLHL29, CCDC142,
TOPORS, NPM1P24, MCHR2, ZSCAN2, PRF1, AC005251.3, SAE1, RPSAP19, CXCR3, AMACR, RP11-193H5.2, TUBA4A, ESRP1, RPL12P8, ACTMAP, TYW1B, ITGAL, PAG1, EEF1B2P3, AEBP2, ZBTB21, PRSS8, PPP4R1, NOS2P3, TTC32,
KPNA1, FAS, COLEC11, AC010886.2, CXorf65, RP11-134G8.6, RP11-480I12.9, ULK4, RP11-43D4.2, RPS3AP47, RPL23AP74, DOLPP1, USP11, PCDHGA5, HSPD1P6, NEURL4, CLRN1, NPM1P29, AIRE, POLRMTP1, XXBAC-BCX105D18.9, GLUD1, KRT8P46, SRL, EIF5AP2,
NACAP8, CTD-2349B8.1, RPL4P5, JAKMIP1, LRRC37A15P, RP11-411B10.4, EXOSC3P1, GAN, ZDHHC16, HMCES, RP11-597G23.1, HSPE1P2, ARMCX6, KCNT1, TTC39C, AMER3, CCDC27, VDAC1P2, PPIAP21, VENTXP4, RP5-1021I20.4, AC079199.2, GOLGA5, TRMO, ITGA4,
ZNF287, RNPS1P1, SH3YL1, SUMO1P3, AAR2, AHI1, XDH, EXT2, SYN3, RP5-864K19.6, GNGT1, EXOSC3, PPP2R1A, ASMT, TTF2, TMC3, ANKRD54, NDE1P2, TRPV6, CENPS-CORT, KLF2P2, ZNF816, ECE2, RP11-617J18.1, CRIPTO3
